# UCA codon-amino acid adaptor activity

Organism: Nakaseomyces glabratus CBS 138
Source: Gene Ontology annotations
Aspect: molecular function
Evidence codes: ISM sequence model; ISO sequence orthology

A triplet codon-amino acid adaptor activity that recognizes a UCA codon.

Genes annotated directly (3):
- tS(UGA)3mt: enables, ISM PMID:9023104; ISO PMID:12527359
- tS(UGA)1 (tRNA-Ser): enables, ISM PMID:9023104
- tS(UGA)2 (tRNA-Ser): enables, ISM PMID:9023104

Identifier: GO:0033407
Synonyms: TCA codon-amino acid adaptor activity
Parent terms: is a triplet codon-amino acid adaptor activity
